# REL (REL proto-oncogene, NF-kB subunit) (part 3 of 4)

Organism: Homo sapiens
Source: GTRD 20.06
Method: at least one ChIP-seq meta-cluster of the factor in the promoter, -1000 to +100 bp from the transcription start site

Bound genes, continued:
JRK, JRKL, JSRP1, JTB, JTB-DT, JUN, JUNB, JUND, JUP, KANK1, KANK2, KANK3, KANSL1, KANSL1-AS1, KANSL1L, KANSL2, KANSL3, KANTR, KARS1, KAT14, KAT2A, KAT2B, KAT5, KAT6A, KAT6B,
KAT7, KAT8, KATNA1, KATNAL1, KATNAL2, KATNB1, KATNBL1, KATNIP, KAZN, KBTBD11-OT1, KBTBD2, KBTBD4, KBTBD6, KBTBD6-DT, KBTBD7, KBTBD8, KCNAB1, KCNAB2, KCNC4, KCNC4-DT, KCND2, KCNG3, KCNH2, KCNH4, KCNIP2,
KCNIP2-AS1, KCNJ11, KCNMB4, KCNN1, KCNN3, KCNN4, KCNQ1OT1, KCNQ2, KCTD1, KCTD10, KCTD11, KCTD12, KCTD13, KCTD14, KCTD20, KCTD21, KCTD21-AS1, KCTD3, KCTD5, KCTD6, KCTD7, KCTD9, KDELR1, KDELR2, KDM1A,
KDM1B, KDM2A, KDM2B, KDM3A, KDM3B, KDM4A, KDM4B, KDM4C, KDM5A, KDM5B, KDM5C, KDM6A, KDM6B, KDM7A, KDM7A-DT, KDM8, KDSR, KDSR-DT, KEAP1, KGD4, KHDC4, KHDRBS1, KHDRBS2, KHK, KHNYN,
KHSRP, KIAA0232, KIAA0319L, KIAA0513, KIAA0586, KIAA0753, KIAA0825, KIAA0930, KIAA1191, KIAA1217, KIAA1328, KIAA1549, KIAA1586, KIAA1958, KICS2, KIDINS220, KIF11, KIF13A, KIF14, KIF16B, KIF18B, KIF1B, KIF1C, KIF20A, KIF20B,
KIF21A, KIF22, KIF23, KIF23-AS1, KIF26B, KIF2A, KIF3A, KIF3B, KIF3C, KIF5B, KIF9, KIFAP3, KIFBP, KIFC1, KIFC2, KIN, KIR3DX1, KIZ, KLC1, KLC2, KLC4, KLF10, KLF11, KLF13, KLF14,
KLF15, KLF16, KLF2, KLF2-DT, KLF5, KLF6, KLF7, KLHDC1, KLHDC10, KLHDC2, KLHDC3, KLHDC4, KLHDC7B-DT, KLHDC8B, KLHDC9, KLHL11, KLHL12, KLHL13, KLHL17, KLHL18, KLHL2, KLHL20, KLHL21, KLHL22, KLHL24,
KLHL25, KLHL26, KLHL27, KLHL36, KLHL42, KLHL5, KLHL6, KLHL7, KLHL8, KLHL9, KLK15, KLK2, KLKP1, KLLN, KLRG1, KLRK1-AS1, KMO, KMT2C, KMT2D, KMT2E, KMT5A, KMT5B, KNL1, KNOP1, KNSTRN,
KNTC1, KPNA1, KPNA2, KPNA3, KPNA4, KPNA5, KPNA6, KPNB1, KPNB1-DT, KPTN, KRABD2, KRABD3, KRABD5, KRCC1, KREMEN2, KRIT1, KRR1, KRT10-AS1, KRT18P55, KRT223P, KRT7, KRT8P12, KRTAP5-14P, KRTAP5-AS1, KRTAP9-6,
KRTCAP2, KRTDAP, KSR1, KSR2, KTI12, KTN1, KTN1-AS1, KXD1, KYAT1, KYAT3, KYNU, L2HGDH, L3HYPDH, L3MBTL1, L3MBTL3, LACTB2, LACTB2-AS1, LAGE3, LAMA2, LAMA5, LAMC1, LAMP1, LAMTOR1, LAMTOR2, LAMTOR3,
LAMTOR4, LAMTOR5, LAMTOR5-AS1, LANCL1, LAP3, LAPTM4A, LAPTM4B, LARGE1, LARP1, LARP1B, LARP4B, LARP4B-DT, LARP7, LASP1, LAT, LAT2, LATS1, LATS2, LAX1, LBH, LBHD1, LBR, LBX2, LCA5, LCA5L,
LCDR, LCK, LCMT2, LCN15, LCOR, LCORL, LCP1, LDAF1, LDAH, LDB1, LDHA, LDHAL6B, LDHB, LDLR, LDLRAD4, LDLRAP1, LEF1, LEFTY1, LEMD2, LEMD3, LENG8, LENG8-AS1, LENG9, LEO1, LEPR,
LEPROT, LEPROTL1, LERFS, LETM1, LETM2, LETMD1, LFNG, LGALS1, LGALS8, LGALS8-AS1, LGMN, LHB, LHFPL6, LHPP, LIAS, LIG1, LIG3, LIG4, LILRB1, LILRB4, LIMA1, LIMD1, LIMD2, LIME1, LIMK1,
LIMK2, LIMS1, LIN37, LIN52, LIN54, LIN7B, LIN7C, LIN9, LINC-PINT, LINC00114, LINC00240, LINC00336, LINC00339, LINC00426, LINC00463, LINC00467, LINC00471, LINC00494, LINC00528, LINC00641, LINC00652, LINC00667, LINC00680, LINC00847, LINC00869,
LINC00877, LINC00881, LINC00886, LINC00910, LINC00921, LINC00926, LINC00973, LINC00996, LINC01003, LINC01053, LINC01089, LINC01091, LINC01115, LINC01126, LINC01128, LINC01134, LINC01140, LINC01144, LINC01145, LINC01152, LINC01215, LINC01258, LINC01260, LINC01275, LINC01315,
LINC01342, LINC01347, LINC01353, LINC01366, LINC01409, LINC01410, LINC01465, LINC01480, LINC01503, LINC01558, LINC01569, LINC01572, LINC01585, LINC01607, LINC01629, LINC01635, LINC01679, LINC01686, LINC01703, LINC01775, LINC01779, LINC01806, LINC01816, LINC01844, LINC01852,
LINC01871, LINC01962, LINC01970, LINC01972, LINC02014, LINC02018, LINC02026, LINC02028, LINC02090, LINC02105, LINC02166, LINC02174, LINC02175, LINC02202, LINC02227, LINC02259, LINC02265, LINC02288, LINC02321, LINC02328, LINC02352, LINC02363, LINC02389, LINC02453, LINC02482,
LINC02541, LINC02579, LINC02614, LINC02642, LINC02709, LINC02712, LINC02733, LINC02762, LINC02777, LINC02846, LINC02851, LINC02855, LINC02898, LINC02901, LINC02909, LINC02980, LINC02985, LINC03009, LINC03011, LINC03014, LINC03015, LINC03034, LINC03062, LINC03100, LINC03143,
LINC03227, LINS1, LIPA, LIPE, LIPH, LIPT1, LIPT2, LITAF, LITATS1, LIX1L, LIX1L-AS1, LLGL1, LLGL2, LLPH, LLPH-DT, LMAN2, LMAN2L, LMBR1, LMBR1L, LMCD1, LMF2, LMLN, LMNA, LMNB1, LMNB1-DT,
LMNB2, LMNTD2, LMO4, LMTK2, LMTK3, LNC-LBCS, LNCATV, LNCMB1, LNCOC1, LNCTAM34A, LNP1, LNPEP, LNPK, LNX2, LOC100128655, LOC100130357, LOC100288637, LOC100289230, LOC100289518, LOC100419562, LOC100422399, LOC100422493, LOC100422497, LOC100506235, LOC100507053,
LOC100507250, LOC100652758, LOC100996437, LOC100996660, LOC101926907, LOC101927018, LOC101927143, LOC101927253, LOC101927344, LOC101927687, LOC101927702, LOC101927993, LOC101928053, LOC101929270, LOC101929408, LOC101929538, LOC101929566, LOC101929609, LOC102723324, LOC102723690, LOC102723701, LOC105274304, LOC105369147, LOC105369728, LOC105370103,
LOC105370489, LOC105370532, LOC105370777, LOC105370921, LOC105370969, LOC105371083, LOC105371279, LOC105371574, LOC105371734, LOC105371773, LOC105371899, LOC105372165, LOC105372295, LOC105372430, LOC105372435, LOC105372480, LOC105372705, LOC105373888, LOC105375903, LOC105375924, LOC105376060, LOC105376314, LOC105378482, LOC107984377, LOC107984643,
LOC107984948, LOC107985532, LOC107986277, LOC122526780, LOC124900193, LOC124900212, LOC124900246, LOC124900275, LOC124900305, LOC124900306, LOC124900339, LOC124900352, LOC124900372, LOC124900414, LOC124900430, LOC124901165, LOC124901355, LOC124901405, LOC124902108, LOC124902769, LOC124902828, LOC124902923, LOC124903031, LOC124903372, LOC124903629,
LOC124903670, LOC124903852, LOC124903956, LOC124904039, LOC124904154, LOC124904535, LOC124904631, LOC124904695, LOC124904890, LOC124904917, LOC124905170, LOC124906209, LOC124906712, LOC124906892, LOC124907725, LOC127814295, LOC392787, LOC401703, LOC403312, LOC730098, LOH12CR2, LONP1, LONP2, LONRF1, LOXL1-AS1,
LOXL2, LOXL2-AS1, LOXL3, LOXL4, LPAR2, LPAR5, LPCAT1, LPCAT3, LPCAT4, LPGAT1, LPGAT1-AS1, LPIN1, LPIN2, LPP, LPP-AS2, LPXN, LRBA, LRCH3, LRCH4, LRG1, LRIF1, LRIG1, LRIG2, LRIG2-DT, LRIG3,
LRIG3-DT, LRP1, LRP10, LRP12, LRP2BP, LRP3, LRP4, LRP5L, LRP6, LRPAP1, LRR1, LRRC1, LRRC14, LRRC20, LRRC23, LRRC26, LRRC27, LRRC28, LRRC32, LRRC37A3, LRRC37A5P, LRRC37A6P, LRRC37B, LRRC40, LRRC41,
LRRC42, LRRC45, LRRC46, LRRC47, LRRC49, LRRC51, LRRC56, LRRC57, LRRC58, LRRC59, LRRC75B, LRRC8A, LRRC8C, LRRC8C-DT, LRRC8D, LRRCC1, LRRFIP2, LRRIQ1, LRRIQ3, LRRK1, LRRK2, LRSAM1, LRWD1, LSG1, LSM1,
LSM10, LSM12, LSM14A, LSM14B, LSM2, LSM5, LSM7, LSM8, LSP1, LSR, LSS, LTA, LTA4H, LTAP1, LTB, LTBP3, LTBP4, LTN1, LTO1, LTV1, LUC7L, LUC7L2, LUC7L3, LUZP1, LXN,
LY6E, LY75, LY75-CD302, LY9, LYL1, LYN, LYPD3, LYPD5, LYPLA1, LYPLAL1, LYPLAL1-DT, LYRM1, LYRM2, LYRM4, LYRM7, LYRM9, LYSET, LYSMD1, LYSMD3, LYST, LZIC, LZTFL1, LZTR1, LZTS2, LZTS3,
M6PR, MACC1, MACF1, MACIR, MACO1, MACROD1, MACROH2A1, MAD1L1, MAD2L1, MAD2L1BP, MADD, MAEA, MAF1, MAFA, MAFF, MAFG, MAFK, MAGI1, MAGI3, MAGOH, MAGOH-DT, MAGT1, MAIP1, MAJIN, MAK,
MAK16, MAL, MALAT1, MALSU1, MALT1, MAML2, MAN1A1, MAN1A2, MAN1B1, MAN1B1-DT, MAN2A2, MAN2B1, MAN2C1, MANBAL, MANEA, MANEA-DT, MANF, MAP1A, MAP1LC3A, MAP1LC3B, MAP1LC3B2, MAP1S, MAP2K1, MAP2K2, MAP2K3,
MAP2K4, MAP2K4P1, MAP2K5, MAP2K5-DT, MAP2K6, MAP2K7, MAP3K1, MAP3K11, MAP3K12, MAP3K13, MAP3K14, MAP3K2, MAP3K3, MAP3K4, MAP3K7, MAP3K7CL, MAP3K8, MAP3K9, MAP3K9-DT, MAP4, MAP4K1, MAP4K2, MAP4K3, MAP4K3-DT, MAP4K4,
MAP4K5, MAP7D1, MAPDA, MAPK1, MAPK10, MAPK11, MAPK14, MAPK1IP1L, MAPK3, MAPK6, MAPK6-DT, MAPK7, MAPK8, MAPK8IP3, MAPKAP1, MAPKAPK3, MAPKAPK5, MAPKAPK5-AS1, MAPKBP1, MAPRE1, MAPRE2, MARCHF10, MARCHF3, MARCHF5, MARCHF6,
MARCHF6-DT, MARCHF8, MARCKSL1, MARF1, MARK2, MARK3, MARK4, MARS1, MARS2, MASCRNA, MAST2, MAST3, MAST4, MASTL, MAT2A, MAT2B, MATCAP1, MATR3, MAU2, MAVS, MAX, MAZ, MBD1, MBD2, MBD3,
MBD4, MBD5, MBD6, MBIP, MBLAC1, MBLAC2, MBNL1, MBNL3, MBOAT1, MBOAT2, MBOAT7, MBTD1, MBTPS1, MCAM, MCAT, MCCC1, MCCC2, MCF2L2, MCFD2, MCL1, MCM2, MCM3, MCM3AP, MCM3AP-AS1, MCM4,
MCM5, MCM6, MCM7, MCM8, MCM8-AS1, MCM9, MCMBP, MCMDC2, MCOLN1, MCOLN2, MCPH1, MCPH1-DT, MCRIP1, MCRIP2, MCTP1, MCTP2, MCTS2, MCU, MCUR1, MDC1, MDFIC, MDH1, MDH1B, MDH2, MDM2,
MDM4, MDN1, MDP1, ME1, ME2, MEA1, MEAF6, MEAK7, MECR, MED1, MED11, MED13, MED13L, MED14, MED15, MED16, MED17, MED18, MED19, MED20, MED21, MED22, MED23, MED24, MED26,
MED27, MED28, MED28-DT, MED29, MED30, MED4, MED8, MED9, MEF2A, MEF2C, MEF2C-AS1, MEF2C-AS2, MEF2D, MEGF10, MEGF8, MEGF9, MEI1, MEIG1, MEIS2, MELTF, MELTF-AS1, MEMO1, MEN1, MEOX1, MEPCE,
MESD, METAP1, METAP1D, METAP2, Metazoa_SRP, METTL1, METTL13, METTL14, METTL14-DT, METTL15, METTL16, METTL17, METTL18, METTL21A, METTL22, METTL23, METTL25, METTL25B, METTL26, METTL27, METTL2A, METTL2B, METTL3, METTL4, METTL5,
METTL6, METTL8, METTL9, MEX3A, MEX3C, MEX3D, MFAP3, MFF, MFF-DT, MFN1, MFN2, MFNG, MFSD1, MFSD11, MFSD12, MFSD2A, MFSD8, MGA, MGAT1, MGAT3, MGAT4B, MGAT5, MGLL, MGME1, MGMT,
MGRN1, MGST3, MHENCR, MIA2, MIA2-AS1, MIA3, MIATNB, MIB1, MIB2, MICA, MICAL1, MICAL2, MICAL3, MICB, MICOS10, MICOS10-DT, MICOS13, MICU1, MICU2, MID1IP1, MIDEAS, MIDEAS-AS1, MIDN, MIEF1, MIEF2,
MIEN1, MIER1, MIER3, MIF, MIF4GD, MIF4GD-DT, MIGA2, MIIP, MILIP, MILR1, MIMS1, MIMS2, MINCR, MINDY1, MINDY2, MINDY2-DT, MINDY3, MINK1, MINPP1, MIOS, MIPEP, MIPEPP3, MIR106B, MIR1245B, MIR1289-1,
MIR1302-3, MIR132, MIR142HG, MIR148A, MIR150, MIR153-1, MIR155HG, MIR17HG, MIR181A2HG, MIR191, MIR1915, MIR193BHG, MIR210, MIR210HG, MIR2113HG, MIR22HG, MIR301B, MIR3124, MIR3142HG, MIR3143, MIR3152, MIR3153, MIR3178, MIR3181, MIR3186,
MIR3188, MIR3190, MIR320A, MIR331, MIR339, MIR3613, MIR3621, MIR3651, MIR3659HG, MIR365A, MIR3667HG, MIR3678, MIR3680-1, MIR3680-2, MIR3681HG, MIR378D2HG, MIR3912, MIR3913-1, MIR3928, MIR3936HG, MIR3945, MIR4258, MIR4269, MIR4293, MIR4322,
MIR4323, MIR4425, MIR4435-2HG, MIR4437, MIR4449, MIR4453HG, MIR4462, MIR4470, MIR4477B, MIR4479, MIR4482, MIR4493, MIR449C, MIR4507, MIR4512, MIR4513, MIR4515, MIR4519, MIR4522, MIR4526, MIR4530, MIR4538, MIR4638, MIR4645, MIR4672,
MIR4674, MIR4710, MIR4733HG, MIR4734, MIR4736, MIR4754, MIR4757, MIR4767, MIR4795, MIR5087, MIR5089, MIR5091, MIR5188, MIR5195, MIR548AL, MIR548AQ, MIR548AW, MIR548C, MIR551B, MIR5588, MIR5695, MIR574, MIR5787, MIR6077, MIR6090,
MIR638, MIR6515, MIR6774, MIR6781, MIR6790, MIR6821, MIR6860, MIR7-3, MIR7-3HG, MIR760, MIR762HG, MIR766, MIR7845, MIR9-1, MIR9-1HG, MIR933, MIRLET7I, MIRLET7IHG, MIS12, MIS18A, MIS18BP1, MISFA, MISP3, MITD1, MITF,
MIX23, MKI67, MKKS, MKLN1, MKLN1-AS, MKNK1, MKNK2, MKRN1, MKRN2, MKS1, MLEC, MLF2, MLH1, MLH3, MLKL, MLLT1, MLLT10, MLST8, MLX, MLXIP, MLYCD, MMAB, MMACHC, MMADHC, MMD,
MMP24OS, MMP9, MMS19, MMS22L, MMUT, MNAT1, MND1, MNMIP1, MNS1, MNT, MNX1, MOAP1, MOB1A, MOB1B, MOB3A, MOB3C, MOB4, MOCS3, MOGS, MOK, MON1A, MON1B, MON2, MORC2, MORC2-AS1,
MORF4L1, MORF4L2, MORN1, MORN3, MORN4, MORN5, MOSMO, MOSPD3, MOV10, MPC1, MPC2, MPDU1, MPDU1-AS1, MPG, MPHOSPH6, MPHOSPH8, MPHOSPH9, MPI, MPND, MPP1, MPP7, MPPE1, MPRIP, MPST, MPV17,
MPV17L2, MPZL1, MPZL3, MR1, MREG, MRFAP1, MRFAP1L1, MRGBP, MRI1, MRM1, MRM2, MRM3, MRNIP-DT, MROH1, MROH8, MRPL1, MRPL10, MRPL11, MRPL12, MRPL13, MRPL15, MRPL16, MRPL17, MRPL18, MRPL19,
MRPL2, MRPL20, MRPL20-AS1, MRPL21, MRPL24, MRPL27, MRPL28, MRPL3, MRPL30, MRPL32, MRPL33, MRPL34, MRPL35, MRPL36, MRPL37, MRPL38, MRPL39, MRPL40, MRPL44, MRPL45, MRPL46, MRPL47, MRPL48, MRPL49, MRPL50,
MRPL51, MRPL52, MRPL53, MRPL54, MRPL55, MRPL58, MRPL9, MRPS10, MRPS11, MRPS12, MRPS14, MRPS15, MRPS16, MRPS17, MRPS18B, MRPS18C, MRPS2, MRPS21, MRPS22, MRPS23, MRPS25, MRPS26, MRPS27, MRPS28, MRPS30,
MRPS30-DT, MRPS31, MRPS31P5, MRPS33, MRPS34, MRPS35, MRPS5, MRPS6, MRPS7, MRRF, MRS2, MRTFA, MRTFB, MRTO4, MS4A1, MS4A13, MS4A14, MS4A7, MSANTD2, MSANTD2-AS1, MSANTD4, MSC, MSC-AS1, MSH3, MSH5,
MSH5-SAPCD1, MSH6, MSL1, MSL2, MSMO1, MSRB1, MSRB2, MST1, MST1R, MSTO1, MT-CO1, MT-CYB, MT-ND4, MT-ND4L, MT-ND5, MT-ND6, MT-RNR1, MT-RNR2, MT-TA, MT-TC, MT-TE, MT-TF, MT-TH, MT-TL2, MT-TN,
MT-TP, MT-TQ, MT-TR, MT-TS2, MT-TT, MT-TW, MT-TY, MT1E, MT1X, MT2A, MTA1, MTA1-DT, MTA2, MTA3, MTAP, MTBP, MTCH1, MTCH2, MTCL2, MTCO3P12, MTCO3P47, MTDH, MTERF1, MTERF3, MTERF4,
MTF1, MTF2, MTFMT, MTFP1, MTFR1, MTFR2, MTG1, MTG2, MTHFD1L, MTHFD2, MTHFD2L, MTHFD2P2, MTHFR, MTHFSD, MTIF2, MTIF3, MTLN, MTM1, MTMR1, MTMR10, MTMR12, MTMR2, MTMR4, MTMR8, MTMR9,
MTMR9LP, MTNAP1, MTO1, MTOR, MTPN, MTR, MTRES1, MTREX, MTRF1, MTRF1L, MTRFR, MTRR, MTTP, MTUS1, MTX2, MTX3, MUC1, MUC12-AS1, MUCL1, MUL1, MUS81, MUTYH, MVB12A, MVD, MVK,
MVP, MX1, MX2, MXD1, MXD3, MXD4, MXI1, MYADML2, MYB, MYBBP1A, MYBL1, MYBL2, MYBPC2, MYC, MYCBP, MYCBP2, MYCBP2-AS1, MYCL, MYD88, MYDGF, MYEF2, MYEOV, MYH10, MYH9, MYH9-DT,
MYL11, MYL12-AS1, MYL12A, MYL12B, MYL5, MYL6, MYL6B, MYL6B-AS1, MYLIP, MYNN, MYO15A, MYO18A, MYO19, MYO1B, MYO1C, MYO1D, MYO1E, MYO1G, MYO3B-AS1, MYO5A, MYO5B, MYO6, MYO7A, MYO9A, MYO9B,
MYPOP, MYSM1, MZB1, MZF1, MZT1, MZT2A, N4BP2, N4BP2L1, N4BP2L2, N4BP3, NAA15, NAA16, NAA20, NAA25, NAA30, NAA35, NAA38, NAA40, NAA50, NAA60, NAA80, NAAA, NAB1, NAB2, NABP1,
NABP2, NACA, NADK, NADSYN1, NAE1, NAF1, NAGA, NAGK, NAGLU, NAGPA, NAIF1, NALT1, NAMPT, NAMPT-AS1, NANOS1, NANOS3, NANP, NAP1L1, NAP1L4, NAPEPLD, NAPG, NAPRT, NARF, NARF-AS2, NARS1,
NARS2, NASP, NAT1, NAT10, NAT14, NAT9, NATD1, NAV1, NAV2, NAXE, NBEA, NBEAL1, NBEAL2, NBN, NBPF1, NBPF11, NBPF12, NBPF14, NBPF19, NBPF25P, NBPF26, NBR1, NCALD, NCAPD2, NCAPD3,
NCAPG2, NCAPH, NCAPH2, NCBP1, NCBP2, NCBP2AS2, NCBP3, NCDN, NCEH1, NCF2, NCF4, NCK1, NCK1-DT, NCK2, NCKAP1L, NCKIPSD, NCLN, NCOA1, NCOA2, NCOA3, NCOA4, NCOA5, NCOA6, NCOA7, NCOR1,
NCR3LG1, NCSTN, NDC1, NDC80, NDE1, NDEL1, NDFIP2, NDFIP2-AS1, NDOR1, NDRG1, NDRG3, NDST2, NDUFA10, NDUFA11, NDUFA12, NDUFA13, NDUFA2, NDUFA5, NDUFA6, NDUFA6-DT, NDUFA7, NDUFA8, NDUFA9, NDUFAB1, NDUFAF1,
NDUFAF3, NDUFAF4, NDUFAF5, NDUFAF6, NDUFAF7, NDUFAF8, NDUFB1, NDUFB10, NDUFB11, NDUFB2, NDUFB2-AS1, NDUFB3, NDUFB5, NDUFB6, NDUFB7, NDUFB8, NDUFB9, NDUFC1, NDUFC2, NDUFC2-KCTD14, NDUFS1, NDUFS2, NDUFS3, NDUFS4, NDUFS5,
NDUFS6, NDUFS7, NDUFS8, NDUFV2, NDUFV2-AS1, NDUFV3, NEAT1, NECAB3, NECAP1, NECAP2, NECTIN1, NECTIN2, NEDD1, NEDD4L, NEDD8, NEDD8-MDP1, NEDD9, NEIL2, NEIL3, NEK1, NEK10, NEK11, NEK2, NEK2-DT, NEK3,
NEK4, NEK6, NEK8, NEK9, NELFA, NELFB, NELFCD, NELFE, NEMF, NEMP1, NEMP2, NEMP2-DT, NENF, NEO1, NETO2, NEU1, NEU3, NEU4, NEURL1-AS1, NEURL2, NEURL3, NEURL4, NEUROG2, NEUROG2-AS1, NF1,
NF2, NFAT5, NFATC1, NFATC2IP, NFE2L1, NFE2L1-DT, NFE2L2, NFE2L3, NFIB, NFIC, NFKB1, NFKB2, NFKBIA, NFKBIB, NFKBID, NFKBIE, NFKBIZ, NFRKB, NFS1, NFU1, NFX1, NFXL1, NFYA, NFYB, NFYC,
NGDN, NGEF, NGLY1, NGRN, NHERF1, NHLRC3, NHLRC4, NHSL1, NIBAN2, NIBAN3, NICN1, NICOL1, NIF3L1, NIFK, NIFK-AS1, NIFKP6, NIN, NINJ1, NINJ2-AS1, NIP7, NIPA1, NIPA2, NIPAL1, NIPBL, NIPSNAP2,
NIPSNAP3A, NIPSNAP3B, NISCH, NIT1, NIT2, NKAIN4, NKAPD1, NKG7, NKILA, NKIRAS1, NKIRAS2, NKRF, NKTR, NLE1, NLGN2, NLK, NLRC5, NLRP1, NLRX1, NMD3, NME1, NME1-NME2, NME2, NME5, NME6,
NME7, NMI, NMNAT1, NMRAL1, NMRK1, NMT1, NMT2, NNT, NOAZFP, NOB1, NOC2L, NOC3L, NOC4L, NOCT, NOD1, NOD2, NOL10, NOL11, NOL12, NOL3, NOL4L, NOL6, NOL7, NOL8, NOLC1,
NOM1, NONO, NOP10, NOP14, NOP16, NOP2, NOP53, NOP56, NOP58, NOP9, NOPCHAP1, NORAD, NOSIP, NOTCH1, NOTCH2, NOTUM, NOXA1, NOXO1, NPAT, NPC1, NPC2, NPEPPS, NPHP1, NPHP3, NPHP3-ACAD11,
NPHP3-AS1, NPHP4, NPIPB2, NPL, NPLOC4, NPM1, NPM3, NPPC, NPRL2, NPRL3, NPTN, NPW, NQO1, NQO1-DT, NQO2, NQO2-AS1, NR1D1, NR1D2, NR1H2, NR1H3, NR1I2, NR2C1, NR2C2, NR2F2-AS1, NR3C1,
NR3C2, NR4A1, NR4A2, NR4A3, NR6A1, NRARP, NRAS, NRAV, NRBF2, NRBP1, NRDC, NREP, NRF1, NRG1, NRG4, NRL, NRM, NRN1L, NRROS, NRSN2, NRSN2-AS1, NRXN2, NRXN3, NSA2, NSD1,
NSD2, NSD3, NSFL1C, NSL1, NSMAF, NSMCE1, NSMCE1-DT, NSMCE2, NSMCE3, NSMCE4A, NSMF, NSRP1, NSUN2, NSUN4, NSUN6, NSUN7, NT5C, NT5C3B, NT5DC1, NT5DC2, NT5DC3, NT5E, NT5M, NTAQ1, NTHL1,
NTMT1, NTN1, NTNG2, NTPCR, NTRK1, NUB1, NUBP2, NUBPL, NUCB1, NUCB2, NUCKS1, NUCLEOLIN, NUDC, NUDCD1, NUDCD2, NUDCD3, NUDT1, NUDT12, NUDT13, NUDT16, NUDT16-DT, NUDT16L1, NUDT17, NUDT19, NUDT2,
NUDT21, NUDT22, NUDT4, NUDT7, NUDT8, NUDT9, NUF2, NUFIP1, NUFIP2, NUMA1, NUMBL, NUP107, NUP133, NUP153, NUP155, NUP160, NUP188, NUP205, NUP210, NUP214, NUP35, NUP37, NUP43, NUP50, NUP50-DT,
NUP54, NUP58, NUP62, NUP85, NUP88, NUP93-DT, NUP98, NUS1, NUSAP1, NUTF2, NUTM1, NUTM2B-AS1, NXF1, NXN, NXPE3, NXPH3, NXT1, NXT2, NYAP1, OAF, OARD1, OAS1, OAS2, OAS3, OASL,
OAT, OAZ1, OAZ3, OBI1, OCEL1, OCIAD1, ODAD1, ODAD4, ODC1, ODF2, ODF2L, ODR4, OFD1, OGA, OGDH, OGDHL, OGFOD1, OGFOD2, OGFOD3, OGFR, OGFRL1, OGG1, OGT, OIP5, OIP5-AS1,
OLA1, OLFM1, OLFML3, OLMALINC, OMA1, OPA1, OPLAH, OPRL1, OPTN, OR7E8P, ORAI1, ORAI2, ORAI3, ORC1, ORC2, ORC3, ORC4, ORC5, ORC6, ORMDL1, ORMDL2, ORMDL3, OS9, OSBP2, OSBPL11,
OSBPL3, OSBPL7, OSBPL8, OSBPL9, OSCP1, OSER1, OSER1-DT, OSGEP, OSGEPL1, OSGEPL1-AS1, OSGIN1, OSGIN2, OSM, OST4, OSTC, OSTF1, OSTM1, OTUB1, OTUD1, OTUD3, OTUD4, OTUD5, OTUD6B, OTUD6B-AS1, OTUD7A,
OTUD7B, OTULIN, OTULIN-DT, OTX1, OVOL1-AS1, OVOL2, OXCT1, OXLD1, OXNAD1, OXR1, OXSM, OXSR1, OXTR, P2RX4, P2RX5, P2RY10, P2RY12, P2RY8, P3H1, P3H4, P4HA1, P4HB, P4HTM, PA2G4, PAAF1,
PABPC1, PABPC1L, PABPC4, PACC1, PACRG, PACRGL, PACS1, PACSIN2, PAF1, PAFAH1B1, PAFAH1B2, PAFAH1B3, PAFAH2, PAG1, PAH, PAICS, PAIP1, PAIP2, PAIP2B, PAK1, PAK1IP1, PAK2, PAK4, PALB2, PALD1,
PALM, PALS1, PALS2, PAM, PAM16, PAN2, PAN3, PANK1, PANK1-AS1, PANK2, PANK3, PANK4, PANO1, PANX1, PAOX, PAPOLG, PAPSS1, PAQR4, PAQR8, PARAIL, PARD6G-AS1, PARG, PARGP1, PARK7, PARL,
PARN, PARP1, PARP10, PARP12, PARP14, PARP15, PARP16, PARP2, PARP3, PARP4, PARP6, PARP8, PARP9, PARPBP, PARVB, PASK, PATL1, PATL1-DT, PATL2, PATZ1, PAWR, PAWRP1, PAX5, PAX8, PAX8-AS1,
PAXBP1, PAXIP1, PAXIP1-DT, PBDC1, PBLD, PBRM1, PBX1, PBX2, PBX4, PBXIP1, PC, PCBD1, PCBD2, PCBP1, PCBP1-AS1, PCBP2, PCBP4, PCCA, PCCB, PCDH1, PCDH12, PCDHGA11, PCDHGA12, PCDHGB6, PCDHGC3,
PCED1A, PCED1B, PCED1B-AS1, PCF11, PCGF1, PCGF3-AS1, PCGF5, PCGF6, PCIF1, PCK2, PCLAF, PCMT1, PCMTD1, PCMTD2, PCNA, PCNP, PCNT, PCNX1, PCNX4, PCNX4-DT, PCP4L1, PCSK4, PCSK7, PCTP, PCYOX1,
PCYOX1L, PCYT1A, PDAP1, PDCD1, PDCD10, PDCD2, PDCD2L, PDCD4, PDCD5, PDCD6, PDCD6IP, PDCD7, PDCL, PDCL3, PDE1B, PDE4A, PDE4D, PDE4DIPP6, PDE6B, PDE6D, PDE7A, PDE8A, PDF, PDGFRA, PDHB,
PDHX, PDIA4, PDIA6, PDK1, PDK2, PDK3, PDLIM2, PDLIM4, PDLIM5, PDLIM7, PDP1, PDP2, PDPK1, PDPR, PDPR2P, PDS5A, PDS5B, PDSS1, PDSS2, PDXDC1, PDXDC2P, PDXDC2P-NPIPB14P, PDXK, PDXP, PDXP-DT,
PDZD2, PDZD7, PDZD8, PEA15, PEAK1, PEAR1, PEBP1, PEBP4, PEBP4-AS1, PECAM1, PECR, PEDS1, PEDS1-UBE2V1, PEF1, PEG10, PELI1, PELI3, PELO, PEPD, PER1, PER3, PES1, PET117, PEX1, PEX11G,
PEX14, PEX16, PEX19, PEX3, PEX39, PEX5, PEX6, PEX7, PFAS, PFDN1, PFDN2, PFDN4, PFDN5, PFDN6, PFKFB2, PFKFB3, PFKFB3-AS1, PFKFB4, PFKL, PFKM, PFKP, PFN1, PFN4, PGAM1, PGAM5,
PGAP1, PGAP2, PGAP3, PGAP4, PGAP6, PGBD1, PGBD2, PGBD4, PGD, PGGT1B, PGK1, PGLS, PGLS-DT, PGLYRP2, PGM1, PGM2, PGM2L1, PGM3, PGM5P2, PGP, PGPEP1, PGRMC1, PGRMC2, PGS1, PHACTR4,
PHAF1, PHAX, PHB1, PHB2, PHC1, PHC2, PHC3, PHF1, PHF10, PHF11, PHF12, PHF13, PHF14, PHF19, PHF2, PHF20, PHF20L1, PHF21A, PHF5A, PHF7, PHIP, PHKA2, PHKB, PHKG2, PHLDA1,
PHLDB3, PHLPP1, PHOSPHO2, PHPT1, PHRF1, PHTF1, PHTF2, PHYH, PHYKPL, PI4K2B, PI4KA, PI4KB, PIAS1, PIAS2, PIAS3, PIAS4, PIBF1, PICALM, PICK1, PIDD1, PIERCE1, PIEZO1, PIEZO2, PIF1, PIGB,
PIGBOS1, PIGC, PIGF, PIGG, PIGK, PIGL, PIGN, PIGO, PIGO-AS1, PIGP, PIGQ, PIGS, PIGT, PIGV, PIGW, PIGX, PIH1D1, PIH1D2, PIK3AP1, PIK3C2A, PIK3C2B, PIK3CA, PIK3CA-DT, PIK3CB, PIK3CD,
PIK3CD-AS1, PIK3CD-AS2, PIK3CG, PIK3IP1, PIK3R1, PIK3R2, PIK3R3, PIK3R4, PIK3R5, PIK3R5-DT, PIK3R6, PILRA, PIM1, PIM2, PIM3, PIN1, PIN1-DT, PINK1, PINLYP, PINX1, PIP4K2A, PIP4K2B, PIP4K2C, PIP4P1, PIP4P2,
PIP5K1A, PIP5K1B, PIPOX, PISD, PITHD1, PITPNA, PITPNB, PITPNC1, PITPNM3, PITRM1, PIWIL4, PJA1, PJA2, PJVK, PKD2, PKD2L2, PKHD1L1, PKIA, PKIB, PKM, PKMYT1, PKN1, PKN2, PKNOX1, PKP4,
PLA1A, PLA2G12A, PLA2G15, PLA2G4C, PLA2G6, PLAA, PLAC8, PLAC9, PLAG1, PLAGL1, PLAGL2, PLAUR, PLBD2, PLCB2, PLCD1, PLCG1, PLCG1-AS1, PLCL1, PLCXD1, PLD1, PLD2, PLD3, PLD6, PLEC, PLEK,
PLEKHA2, PLEKHA3, PLEKHA8, PLEKHA8P1, PLEKHB1, PLEKHB2, PLEKHF1, PLEKHG1, PLEKHG2, PLEKHG4, PLEKHG5, PLEKHH1, PLEKHH3, PLEKHJ1, PLEKHM1, PLEKHM1P1, PLEKHM2, PLEKHM3, PLEKHO1, PLEKHO2, PLGRKT, PLIN2, PLIN3, PLK1, PLK2,
PLK3, PLK4, PLLP, PLOD1, PLOD3, PLPBP, PLPP1, PLPP5, PLPP6, PLRG1, PLS1, PLSCR1, PLSCR3, PLTP, PLXDC1, PLXNB1, PLXNB2, PLXNC1, PMAIP1, PMEL, PMEPA1, PMPCA, PMS1, PMS2, PMS2CL,
PMS2P3, PMS2P4, PMVK, PNISR, PNKD, PNKP, PNN, PNO1, PNP, PNPLA2, PNPLA3, PNPLA4, PNPLA6, PNPLA8, PNPO, PNPT1, PNRC1, PNRC1-DT, PNRC2, POC1A, POC5, POF1B, POFUT1, POFUT2, POFUT3,
POFUT4, POGK, POGLUT2, POGZ, POLA1, POLA2, POLB, POLD3, POLD4, POLDIP2, POLDIP3, POLE, POLE2, POLE3, POLE4, POLG, POLG-DT, POLG2, POLH, POLI, POLK, POLL, POLM, POLQ, POLR1A,
POLR1B, POLR1C, POLR1E, POLR1F, POLR1H, POLR1HASP, POLR2B, POLR2C, POLR2D, POLR2E, POLR2F, POLR2G, POLR2H, POLR2I, POLR2J, POLR2J3-UPK3BL2, POLR2J4, POLR2K, POLR2L, POLR2M, POLR3A, POLR3B, POLR3C, POLR3D, POLR3F,
POLR3G, POLR3GL, POLR3H, POLR3K, POLRMT, POM121, POM121C, POMGNT1, POMK, POMP, POMT1, POMT2, POP1, POP4, POP5, POP7, POPDC2, POR, PORCN, POT1, POU2AF1, POU2AF3, POU2F1, POU2F2, POU3F1,
POU6F1, PPA1, PPAN, PPAN-P2RY11, PPARA, PPARD, PPAT, PPCDC, PPCS, PPDPF, PPEF1, PPFIA3, PPFIA4, PPFIBP1, PPFIBP2, PPHLN1, PPIA, PPIAP91, PPIB, PPID, PPIE, PPIEL, PPIF, PPIG, PPIH,
PPIL1, PPIL2, PPIL3, PPIL4, PPIL6, PPIP5K2, PPM1A, PPM1B, PPM1D, PPM1F, PPM1G, PPM1K, PPM1K-DT, PPM1L, PPME1, PPOX, PPP1CA, PPP1CB, PPP1CC, PPP1R10, PPP1R11, PPP1R12A, PPP1R12A-AS1, PPP1R12C, PPP1R13B,
PPP1R13B-DT, PPP1R14B, PPP1R14B-AS1, PPP1R15A, PPP1R15B, PPP1R16B, PPP1R18, PPP1R1C, PPP1R2, PPP1R35, PPP1R37, PPP1R3B, PPP1R3D, PPP1R3E, PPP1R3G, PPP1R42, PPP1R7, PPP1R8, PPP1R9B, PPP2CA, PPP2CB, PPP2R1A, PPP2R1B, PPP2R2A, PPP2R2D,
PPP2R3A, PPP2R3B, PPP2R3C, PPP2R5A, PPP2R5B, PPP2R5C, PPP2R5D, PPP2R5E, PPP3CA, PPP3CA-DT, PPP3CB, PPP3CB-AS1, PPP3CC, PPP3R1, PPP4C, PPP4R1, PPP4R2, PPP4R3A, PPP4R3B, PPP4R3B-DT, PPP5C, PPP5D1P, PPP6C, PPP6R1, PPP6R2,
PPP6R3, PPRC1, PPT1, PPT2, PPT2-EGFL8, PPTC7, PQBP1, PRANCR, PRC1, PRCC, PRCP, PRDM1, PRDM10, PRDM10-DT, PRDM11, PRDM2, PRDM8, PRDX1, PRDX2, PRDX3, PRDX5, PRDX6, PREB, PRELID1, PRELID2,
PRELID3A, PREPL, PRH1, PRH1-PRR4, PRICKLE3, PRIM1, PRIM2, PRIMPOL, PRKAA1, PRKAB1, PRKAB1-AS1, PRKAB2, PRKACA, PRKAG1, PRKAG2, PRKAR1A, PRKAR2A, PRKAR2A-AS1, PRKCA, PRKCD, PRKCE, PRKCH, PRKCI, PRKCQ, PRKCQ-AS1,
PRKCSH, PRKCZ, PRKCZ-DT, PRKD2, PRKD3, PRKD3-DT, PRKDC, PRKN, PRKRA, PRKRIP1, PRKX, PRLR, PRMT1, PRMT2, PRMT2IP, PRMT3, PRMT5, PRMT5-DT, PRMT7, PRMT9, PROCA1, PRORP, PRORSD1P, PROSER1, PROSER3,
PRP4K, PRPF18, PRPF3, PRPF31, PRPF38A, PRPF38B, PRPF4, PRPF40A, PRPF40B, PRPF6, PRPF8, PRPSAP1, PRPSAP2, PRR11, PRR12, PRR13, PRR14, PRR14L, PRR19, PRR29, PRR3, PRR4, PRR5, PRR5-ARHGAP8, PRRC1,
PRRC2A, PRRC2C, PRRG2, PRRG4, PRRT1, PRRT2, PRSS16, PRSS2, PRSS27, PRSS56, PRUNE1, PRXL2B, PRXL2C, PSAP, PSAT1, PSCA, PSD, PSD4, PSEN1, PSENEN, PSIP1, PSKH1, PSMA1, PSMA2, PSMA3,
PSMA3-AS1, PSMA4, PSMA5, PSMA6, PSMA7, PSMB1, PSMB10, PSMB3, PSMB4, PSMB5, PSMB6, PSMB9, PSMC1, PSMC2, PSMC3, PSMC3IP, PSMC4, PSMC5, PSMC6, PSMD1, PSMD11, PSMD12, PSMD13, PSMD14, PSMD14-DT,
PSMD2, PSMD3, PSMD4, PSMD5, PSMD6, PSMD7, PSMD7-DT, PSMD8, PSMD9, PSME1, PSME2, PSME3, PSME3IP1, PSME4, PSMF1, PSMG1, PSMG2, PSMG3, PSMG3-AS1, PSMG4, PSORS1C1, PSPC1, PSPH, PSRC1, PSTK,
PSTPIP1, PTAR1, PTBP1, PTBP2, PTBP3, PTCD1, PTCD2, PTCD3, PTCH1, PTDSS1, PTDSS2, PTEN, PTGER4, PTGES, PTGES2, PTGES2-DT, PTGES3, PTGES3L, PTGES3L-AARSD1, PTGIR, PTGR2, PTGR3, PTGS1, PTHLH, PTK2,
PTK2B, PTK6, PTMA, PTMS, PTOV1, PTOV1-AS1, PTP4A1, PTP4A2, PTP4A3, PTPA, PTPDC1, PTPN1, PTPN11, PTPN12, PTPN18, PTPN2, PTPN21, PTPN22, PTPN23, PTPN23-DT, PTPN4, PTPN6, PTPN7, PTPRA, PTPRE,
PTRHD1, PTS, PTTG1, PTTG1IP, PUF60, PUM1, PUM2, PUM3, PURA, PURB, PURG, PURPL, PUS7, PUS7L, PUSL1, PVT1, PWP1, PWWP2A, PWWP3A, PXK, PXMP2, PXMP4, PXN, PXN-AS1, PXT1,
PYCARD, PYCR1, PYCR2, PYCR3, PYGB, PYGO2, PYM1, PYROXD1, PYURF, QARS1, QDPR, QKI, QNG1, QPCTL, QRICH1, QSER1, QSOX1, QSOX2, QTGAL, QTMAN, QTRT1, QTRT2, R3HCC1, R3HCC1L, R3HDM1,
R3HDM2, R3HDM2-DT, R3HDM4, RAB10, RAB11A, RAB11B-AS1, RAB11FIP1, RAB11FIP3, RAB14, RAB17, RAB1A, RAB1B, RAB20, RAB21, RAB22A, RAB23, RAB24, RAB26, RAB27A, RAB28, RAB29, RAB2A, RAB30, RAB30-DT, RAB33B,
RAB33B-AS1, RAB34, RAB35, RAB35-AS1, RAB37, RAB39A, RAB3D, RAB3GAP2, RAB3IP, RAB3IP-DT, RAB40C, RAB4B, RAB5B, RAB5C, RAB5IF, RAB6A, RAB7A, RAB8A, RAB8B, RABAC1, RABEP1, RABEP2, RABEPK, RABGAP1, RABGAP1L,
RABGAP1L-DT, RABGEF1, RABGGTA, RABGGTB, RABIF, RABL2A, RABL3, RABL6, RAC2, RAC3, RACK1, RAD1, RAD17, RAD18, RAD21, RAD21-AS1, RAD23A, RAD23B, RAD50, RAD51, RAD51AP1, RAD51B, RAD51C, RAD51D, RAD52,
RAD54B, RAD54L, RAD9A, RAD9B, RAF1, RAG1, RAI1, RALA, RALB, RALBP1, RALGAPA2, RALGAPB, RALGPS1, RALGPS2, RALY, RAMAC, RAMP2, RAN, RANBP1, RANBP10, RANBP2, RANBP3, RANBP3-DT, RANBP6, RANBP9,
RANGAP1, RANGRF, RAP1B, RAP1GDS1, RAP2B, RAP2C, RAP2C-AS1, RAPGEF1, RAPGEF2, RAPGEF3, RAPGEF5, RAPGEF6, RARA, RARG, RARS1, RARS2, RASA1, RASA2, RASA4, RASAL1, RASAL3, RASD1, RASGEF1B, RASGRP1, RASGRP2,
RASGRP3, RASGRP4, RASSF1, RASSF1-AS1, RASSF2, RASSF4, RASSF5, RASSF6, RASSF7, RAVER1, RB1, RB1-DT, RB1CC1, RBAK, RBAK-RBAKDN, RBBP4, RBBP6, RBBP8, RBBP9, RBCK1, RBFA, RBIS, RBKS, RBL1, RBL2,
RBM10, RBM12, RBM12B, RBM12B-AS1, RBM12B-DT, RBM14, RBM14-RBM4, RBM15, RBM15-AS1, RBM15B, RBM17, RBM18, RBM19, RBM22, RBM23, RBM25, RBM26, RBM26-AS1, RBM27, RBM27-POU4F3, RBM28, RBM3, RBM33, RBM33-DT, RBM34,
RBM38, RBM39, RBM4, RBM42, RBM43, RBM45, RBM47, RBM48, RBM4B, RBM5, RBM6, RBM7, RBM8A, RBMX, RBMX2, RBMXL1, RBPJ, RBPJL, RBSN, RBX1, RC3H2, RCAN1, RCBTB1, RCBTB2, RCC1,
RCC2, RCCD1, RCE1, RCL1, RCN1, RCN2, RCOR1, RCOR2, RCOR3, RCSD1, RDH10, RDH11, RDH14, REC8, RECQL, RECQL4, RECQL5, REEP3, REEP4, REEP6, REL, REL-DT, RELA, RELB, RELCH,
RELL1, RELT, REPIN1, REPS1, RER1, RERE, RESF1, REST, RET, RETREG2, RETREG3, RETSAT, REV1, REV3L, REX1BD, REXO2, REXO4, REXO5, RFC2, RFC4, RFESD, RFFL, RFK, RFT1, RFTN1,
RFWD3, RFX1, RFX2, RFX3, RFX5, RFXANK, RFXAP, RGL1, RGL2, RGMB, RGMB-AS1, RGS1, RGS10, RGS14, RGS16, RGS19, RGS2, RGS20, RGS22, RGS3, RGS5, RGS9, RGS9BP, RHBDD1, RHBDD2,
RHBDD3, RHBDF2, RHCE, RHEB, RHEBL1, RHEX, RHNO1, RHOA, RHOB, RHOBTB2, RHOBTB3, RHOC, RHOF, RHOG, RHOH, RHOQ, RHOT1, RHOT2, RHPN1, RHPN1-AS1, RIBC1, RIC1, RIC3, RIC3-DT, RIC8A,
RIC8B, RICTOR, RIDA, RIGI, RILPL1, RILPL2, RIMOC1, RIMS3, RIN1, RIN3, RING1, RINL, RINT1, RIOK1, RIOK2, RIOX1, RIOX2, RIPK1, RIPK2, RIPK3, RIPOR1, RIPOR2, RIT1, RITA1, RLF,
RLIG1, RMC1, RMDN1, RMDN3, RMI1, RMI2, RMND1, RMND5A, RMND5B, RMP24, RMRP, RN7SKP114, RN7SKP127, RN7SKP141, RN7SKP175, RN7SL1, RN7SL116P, RN7SL2, RN7SL337P, RN7SL346P, RN7SL38P, RN7SL459P, RN7SL473P, RN7SL521P, RN7SL525P,
RN7SL692P, RN7SL832P, RNA5S17, RNA5SP146, RNA5SP19, RNA5SP283, RNA5SP334, RNASE4, RNASEH1, RNASEH1-DT, RNASEH2B, RNASEH2C, RNASEK, RNASEK-C17orf49, RNASET2, RND1, RNF10, RNF103, RNF103-CHMP3, RNF11, RNF111, RNF113A, RNF114, RNF115, RNF121,
RNF122, RNF123, RNF126, RNF13, RNF130, RNF135, RNF138, RNF139, RNF139-DT, RNF14, RNF141, RNF144A, RNF144B, RNF145, RNF146, RNF166, RNF167, RNF168, RNF169, RNF170, RNF181, RNF185, RNF187, RNF19B, RNF2
